male postdeirid sensilla absent
Caenorhabditis elegans, WormBase phenotype annotations

Males lack the specialized sensory papillae that lie along the posterior half of the body.

Identifier: WBPhenotype:0000496
Parent terms: is a male nervous system development variant

Genes whose perturbation gives this phenotype (1):
- pry-1 (Axin-like protein pry-1): (allele) WBPaper00003383
